mitotic G2/M transition checkpoint (GO:0044818)
Mus musculus, miEAA, GO Annotations indirect mature

microRNAs (36):
mmu-miR-466d-3p, mmu-miR-30e-5p, mmu-miR-5125, mmu-miR-466b-3p, mmu-miR-140-5p, mmu-miR-124-3p, mmu-miR-669m-3p, mmu-miR-290a-5p, mmu-miR-329-3p, mmu-miR-1843a-5p, mmu-miR-1b-5p, mmu-miR-1896, mmu-miR-362-5p, mmu-miR-466c-3p, mmu-miR-34a-5p, mmu-miR-466n-3p, mmu-miR-3470b, mmu-miR-466m-3p, mmu-miR-466o-3p, mmu-miR-466i-3p, mmu-miR-466f-3p, mmu-miR-425-5p, mmu-miR-3064-5p, mmu-miR-3085-3p, mmu-miR-297b-3p,
mmu-miR-1192, mmu-miR-362-3p, mmu-miR-129-1-3p, mmu-miR-3110-5p, mmu-miR-467g, mmu-miR-466e-3p, mmu-miR-292a-5p, mmu-miR-466a-3p, mmu-miR-495-3p, mmu-miR-466p-3p, mmu-miR-129-2-3p
